Organism: Macaca mulatta
Source: Gene Ontology annotations
Aspect: biological process
Evidence codes: IBA biological aspect of ancestor

Genes annotated directly (2):
- A0A1D5R4G6: involved in, IBA
- BCCIP (BRCA2 and CDKN1A interacting protein): involved in, IBA

GO term: regulation of cyclin-dependent protein serine/threonine kinase activity
Any process that modulates the frequency, rate or extent of cyclin-dependent protein serine/threonine kinase activity.
Identifier: GO:0000079
Synonyms: regulation of CDK activity
Parent terms: is a regulation of protein serine/threonine kinase activity
